# COL4A2-AS2

Organism: Homo sapiens
Source: Enrichr library lncHUB lncRNA Co-Expression
Set type: genes whose expression correlates most with the named gene across public RNA-seq samples
Resource: https://amp.pharm.mssm.edu/lnchub/

Genes (100):
EOGT, ITGB1, SLMAP, AFAP1, CACNA1C, RHOJ, ADAMTS4, SH2B3, FLT4, GJC1, MCAM, VCL, GIPC3, NOTCH4, ADGRA2, CD93, NID2, LOXL2, ANO6, COL15A1, ADGRL4, PALM2AKAP2, IRAG1, PDGFB, HEYL,
DIPK2B, RBFOX2, LAMC1, VWF, COL4A1, HECW2, SYNPO, CLEC14A, CDH5, NID1, KIRREL1, CDH13, PALLD, FERMT2, TNS1, TRAM2, MYOCD, LPP, JPH2, HSPG2, COL4A2, LDLRAD2, THBS1, AFAP1L1, MYH9,
DYSF, GPR4, ARHGEF15, EML1, PECAM1, LRRC32, CALD1, CALHM5, TIE1, FLNA, PXDN, DLL4, BCL6B, SEC23A, ROBO4, TLN1, ENG, MSRB3, ADAMTS7, NRP1, PLXND1, PARVA, PRKG1, EDNRA, ACTN1,
STARD13, TPM1, ITGA5, PDGFRB, KANK2, AOC3, RAB23, EHD2, SYDE1, LATS2, FILIP1L, CRTC3, DCHS1, FAT4, MEF2A, ITGA1, PCDH12, ZNF366, TGFB1I1, EMILIN1, SMTN, FILIP1, MAP3K20, CAVIN1, LAMA4
